negative regulation of cargo loading into COPII-coated vesicle
Mus musculus, Gene Ontology annotations

Any process that stops, prevents or reduces the frequency, rate or extent of cargo loading into a COPII-coated vesicle.

Identifier: GO:1901303
Synonyms: down regulation of cargo loading into COPII vesicle; down regulation of cargo loading into COPII-coated vesicle; down regulation of cargo selection into COPII-coated vesicle; down-regulation of cargo loading into COPII vesicle; down-regulation of cargo loading into COPII-coated vesicle; down-regulation of cargo selection into COPII-coated vesicle
Parent terms: is a negative regulation of intracellular transport; is a regulation of cargo loading into COPII-coated vesicle
Regulates: negatively regulates COPII-coated vesicle cargo loading
Aspect: biological process
Evidence codes: IDA direct assay; IEA electronic annotation; ISO sequence orthology

Genes annotated directly (2):
- Insig1 (insulin induced gene 1): involved in, IEA; ISO
- Sar1a (secretion associated Ras related GTPase 1A): acts upstream of or within, IDA PMID:23580231
